CXXC5 (CXXC finger protein 5)
Homo sapiens, ChEA3 tissue library, retina

Content: genes co-expressed with the factor in samples of this tissue

Co-expressed genes (300):
RARA, DYRK1B, ZNF358, WBP1, DENND2B, MXD4, SEZ6L2, NAT14, TMEM8B, VEGFB, ZNF362, P4HTM, DNAJC4, THTPA, NANOS3, TMEM9, TMEM219, BAD, CTSF, ZNF428, EML3, PRRT3, LHPP, SMPD1, DPCD,
BABAM2, ABHD14A, LMF1, MCRIP1, CFAP184, GPR137, CCDC85C, PDK2, LHX2, PDGFRB, PMF1-BGLAP, DEAF1, MRPL43, AC004754.3, YIPF3, ULK1, LBH, CACFD1, B3GAT3, LRRC56, TMEM175, RHBDD2, IRF7, RAB11B, AC018755.16,
TCEA2, TRPT1, PLCD3, TMEM37, C16orf86, WBP2, MFF, WASHC3, RABGGTA, SOX15, NDUFAF3, NMNAT3, NOXA1, DCTN3, OBSL1, PCDHGA2, RNF208, ZDHHC1, TECR, PCDHGB5, BBLN, B4GAT1, PEX6, FHIP2B, LAMTOR1,
NUDT16L1, CD81, PACS1, ZNF513, TFPT, PCSK4, PEX39, MEGF8, CTF1, MTIF3, GARIN5A, NCSTN, EMC9, PEF1, BTBD2, FGFRL1, APLP1, LRRC73, SHISA4, RABAC1, TADA3, PIP5K1C, RNF181, SLC7A4, ATP6V1F,
FBXW4, TMEM9B, PRAF2, NRSN2, ZNF853, SRP14, P3H3, TRAPPC6A, AP2M1, CIC, WFS1, SHC2, TM7SF2, PPDPF, TMEM129, SCAND1, RGL1, ZNF672, CTD-2021A8.3, TZMP1, PLK5, IDH3G, BBS1, TCTA, UBL7,
SMIM1, PCDHGB7, CA11, CNNM3, TBC1D17, NFKBIL1, AIP, IFI27L2, PHPT1, SLC2A1, ALKBH7, ORAI3, PHYHD1, POMGNT2, MLST8, BRD3, TMEM25, BET1L, DEXI, UBTD1, C9orf50, GBGT1, ATG13, FUZ, MIB2,
LRRC27, ZMYND15, DIPK1B, C1orf122, PLD3, CHMP2A, GLIS2, PIANP, TMEM94, FAM124A, EHD3, SLC35A4, MLLT1, IL17D, TMEM240, MED16, FAAP100, RAB24, CYB5D2, CHID1, INAFM1, PODNL1, AKR7A2, PCDHGA9, ARL8A,
NENF, SEC14L2, LGALS3BP, EDF1, CUEDC2, CDIPT, IP6K1, GPAA1, PCIF1, TMEM143, AKIRIN2, SMDT1, NDST2, ARHGEF10L, SLC25A11, C19orf53, FBRS, ZBTB47, ASMTL, DGCR2, NPAS1, DNAL4, MPND, PALM, ATP6AP1,
SNX17, DGCR6L, FZD8, TMEM141, GBF1, ZFYVE1, EPHX1, CLCNKB, GRIK5, PPP1R7, ZBTB45, PLA2G6, KLHDC3, FCGRT, NOP53, PTOV1, CUTA, BCAM, DIP2C, STX5, SGTA, SLC25A23, TXN2, ZFPL1, GEM,
HEXIM2, PLXNB1, MRPL53, ZER1, LRRC75B, BRD3OS, PGAP3, HCFC1R1, TMEM198, ACTR1B, CDK2AP2, C17orf100, RPSAP70, EFEMP2, PF4V1, WBP1L, NCOR2, CYSTM1, SHBG, ACP2, PCDHGB2, ZNF414, MRPL40, ETV2, FIS1,
ERG28, NDUFA3, IDUA, ARID5A, TCTN3, VPS28, CTSD, MAB21L2, METRNL, CHPF, MIF, UROS, DUSP8P1, SLC41A3, MYO7A, MTSS2, PCDHGA4, PLAC9, RGS14, IFTAP, VPS51, ZMYND12, COPS7A, HDAC11, ASPHD1,
LGALS12, AMPD2, ZNF653, PNKD, MPP2, LYRM9, TOMM7, CLDN3, STARD10, DAB2IP, VPS26B, TMEM115, RP11-577H5.5, PIK3R2, RHOBTB2, PLPPR2, BIRC7, DVL3, FAM234A, CREB3, MAPK3, ZNF444, TMEM14A, SF3B5, NFIX
